Gene set: BL282 (RFC4)
Species: Homo sapiens
Database: Harmonizome dataset NURSA Protein Complexes
Set type: protein complex
Association: protein-protein complex associations by identification of protein in complex recovered using IP-MS
Measurement: protein complex by immuno-precipitation followed by mass spectrometry

Genes (97):
ACTG1 ACTL6A AIP ANXA2 ARID2 ATAD5 BANF1 CCT5 CHD4 CHTF18 CKAP5 CLASP1 DDB1 DDX17 DIDO1 DSCC1 EEF1D EPRS1 FLNA GTF2I H2AC13 H2AC25 H2BC21 H2BC4 H4C4
HCFC1 HNRNPA1 HNRNPA2B1 HNRNPA3 HNRNPAB HNRNPK HNRNPM HNRNPU HSPA1B HSPA1L HSPA5 HSPA6 HSPA8 HSPA9 HSPB1 KHDRBS1 KPNB1 LMNA MAGED2 MATR3 MDC1 MYH2 MYH4 MYH6 NDRG1
NELFA NUMA1 PCBP1 PCBP2 PNO1 PPFIA1 PPP2R1A PRKDC QKI RACGAP1 RAD17 RFC1 RFC2 RFC3 RFC4 RFC5 RIF1 RPA1 RPA2 RPA3 RPS3 RRN3 SETD1A SF3B2 SFPQ
SMARCA4 SMARCA5 SMARCC2 SMC1A SMC3 SPTBN1 SSRP1 SUPT16H TCOF1 TOP2A TPR TUBA1C TUBA4A TUBB TUBB3 TUBB4B UBE2N UBE4A UBR5 WIZ XRCC5 XRCC6
